Set: germ ring
Species: Danio rerio
Database: FishEnrichr library Phenotype GeneRIF Predicted zscore
Set type: genes predicted for the term from their co-expression with genes already linked to it

Genes (91):
calcrla, nus1, gsc, cyp1c1, kif11, jmjd6, sall4, tdgf1, lft1, kif7, gspt1l, aurka, uhrf1, fzd7b, pard6gb, hmmr, sass6, efnb2b, hspb1, tpcn2, crabp2b, esco2, nog1, ctnna1, has2,
mespba, lnx2b, rarab, ctcf, epcam, slc25a25a, mkks, ctnnb2, ca15b, fgfr1a, dvl2, foxa3, p4ha2, top2a, pak4, buc, caprin2, cdc6, arf1, tjp3, prmt6, bmb, cdh1, lft2, rbpja,
otx2a, ddx39ab, ror2, cdt1, hcfc1a, her1, tmprss4a, acvr1l, ncapd2, rad21a, urb2, akap12b, snai1a, tbxta, ahctf1, hes3, sox19b, flii, fgf3, vangl2, tnpo2a, sox32, ncaph, noto, cyp11a1.1,
cnp, st14a, nucleolin, etv5b, rrm2, racgap1, dnmt1, wnt8a, foxd3, bmi1a, plk1, mylipa, mtrex, dock1, dtl, brca2
